Organism: Caenorhabditis elegans
Source: WormBase anatomy annotations

Genes expressed here (21):
- scc-1 (Sister chromatid cohesion protein 1): WBPaper00005937
- sdz-36 (SKN-1 Dependent Zygotic transcript): WBPaper00024645
- pes-1 (Forkhead box protein pes-1): WBPaper00001926
- mrg-1 (Mortality factor related protein 1): WBPaper00028985
- tbx-38 (T-box protein 38): WBPaper00013403
- glp-1 (glp-1/Notch intracellular domain): WBPaper00001941
- egl-18 (Putative transcription factor egl-18): WBPaper00004833
- tbx-37 (T-box protein 37): WBPaper00013403
- mes-3 (Polycomb protein mes-3): WBPaper00005019
- ceh-43 (Homeobox domain-containing protein;Homeobox protein ceh-43): WBPaper00004947
- hcp-3 (Histone H3-like centromeric protein hcp-3): uncertain, WBPaper00005281
- inx-3 (Innexin-3): WBPaper00005835
- sun-1 (Sun domain-containing protein 1): WBPaper00006526
- plp-1 (Transcriptional activator plp-1): WBPaper00032400
- sdz-33 (F-box associated domain-containing protein sdz-33): WBPaper00024645
- nhr-2 (Nuclear hormone receptor family member nhr-2): WBPaper00002779
- elt-6 (Transcription factor elt-6): WBPaper00004833
- cnd-1 (Neurogenic differentiation factor 1): WBPaper00004409; WBPaper00031983
- sdz-4 (F-box domain-containing protein): WBPaper00024645
- ref-1 (Regulator of fusion ref-1): WBPaper00027000
- unc-40 (Netrin receptor unc-40): WBPaper00002571

Structure: ABalpa
embryonic cell
Identifier: WBbt:0006083
Parent terms: is a embryonic cell
